# protein localization to P-body

Organism: Macaca mulatta
Source: Gene Ontology annotations
Aspect: biological process
Evidence codes: IEA electronic annotation

Any process in which a protein is transported to, or maintained at, a P-body.

Genes annotated directly (1):
- TRAF3IP2 (TRAF3 interacting protein 2): involved in, IEA

Identifier: GO:0110012
Synonyms: protein localisation to P-body; protein localization to cytoplasmic mRNA processing body; protein localization to P body
Parent terms: is a protein localization to organelle
